Organism: Homo sapiens
Source: miEAA, miRPathDB GO Biological process mature

microRNAs (1):
- hsa-miR-206

microRNA set: regulation of retinal ganglion cell axon guidance
